Organism: Homo sapiens
Source: Enrichr library COVID-19 Related Gene Sets 2021
Set type: gene sets from coronavirus studies: infection signatures, host interactors and screen hits
Resource: https://maayanlab.cloud/covid19/

Genes (480):
PDK4, MYO1B, TMEM130, RARRES1, ITGB1, PAICS, RDX, HERC5, PDIA3, MIOS, EAF2, MNS1, ID1, STAU2, IFI16, RBBP6, STT3B, NSRP1, ISG15, HSPA5, TNNI3, LUC7L3, PLIN2, USP48, LTA4H,
NCOA7, USP16, DNAJA1, PLA2G4A, THOC7, NUP54, RBP4, KTN1, IFITM3, CASP7, ERRFI1, PTPN12, PARP12, EIF4E, EIF5B, ANXA3, CCDC18, RPL9, LARP7, SNAP25, HELZ2, CNOT10, PARP9, UBA7, FN1,
NFYB, IFNGR1, EREG, CSF3, C4BPA, DNTTIP2, HLA-F, CDH1, LRRC49, RPL22L1, ZCCHC7, AKAP10, IFIT3, TESC, IFI6, HSD11B1, PLOD2, SMARCA1, SLC16A3, IFI27, THOC2, TAP2, KRT18, DNAJC2, ADAM10,
ZNG1B, ACSL4, PSIP1, TBCA, MASTL, NUDCD1, RPF1, THEM4, TPR, MNAT1, GBP1, EDN1, TRANK1, PON2, U2SURP, ZNF184, CCNYL1, TRIM25, USP8, MX1, STEAP1, CD55, PAM, NMI, PARP10,
PSME2, MRPL33, IER3, CFB, SPATS2, ZNF467, CPS1, C2CD4C, SMS, KIN, NOP58, RIOK1, SULT2B1, DTX3L, MORC3, PCNA, ERCC6L, KCNJ6, PPIG, RHOB, TFPI2, EHBP1, TIGD2, ZNF680, PHF11,
TIGD7, STC1, FGG, PTER, WDHD1, LDHA, BATF2, ZNFX1, MXI1, CA9, MMP10, STAT1, FIP1L1, BST2, THEMIS2, MSH2, KCNJ2, DDX60L, NOSTRIN, MTX2, GABRA5, MCFD2, ADAR, TYMP, DPM1,
TMCC1, TMEM123, BCL2A1, OAS1, PSMA4, HAS2, IFI44L, PDE4B, CYB5A, P4HA1, APOL1, BLZF1, IFT25, FAM114A2, PPP2R2A, USP18, IFIT5, ANP32E, DDX50, IL1B, SUCLA2, SLC39A8, IFI35, IFI44, FDX1,
TAB2, OASL, GNL2, PNMA2, SLC27A2, RUMY4, ZC3HAV1, CLEC4E, SLU7, SOD2, NUP62CL, NUCB2, SUB1, SP140L, IFT81, MED6, SMC3, EIF2AK1, CXCL1, NFKBIA, SARNP, ANKEF1, RNF31, STON1, WDR43,
DNAJC21, RSRC2, EBI3, SERPINI1, GRSF1, THBD, EIF3J, NT5C2, CCL5, SAA1, CREM, RIGI, SUMO2, TRIB1, LCN2, ZNF518B, HSP90B1, B4GALNT4, PTP4A1, IL6, PLSCR1, ERVMER34-1, FILIP1, CLDN1, ZNF624,
USO1, PIGK, HAT1, REV1, MKKS, MYD88, STAT4, IFIT1, HLTF, ITIH2, ARHGAP24, PAIP1, SERPINB7, PNPT1, CEP63, NYAP1, AK3, BZW1, WDR75, PTGER2, APIP, FAM162A, AOX1, PSMB8, UGT1A7,
ISG20, GREM1, TAP1, MLXIPL, STAT2, IRF7, C1S, LLPH, CMPK2, PRAME, TANK, ELOVL6, OAS3, LGALS3BP, TNFAIP3, PI3, XAF1, SHOX2, GTPBP10, HERC4, ELAC1, DNAJC8, IRF9, GSPT2, CDCP1,
RBP7, HIF1A, EVA1C, SELENBP1, EXO1, DKK1, SYCP2L, ERAP1, CCL20, SLFN11, ZNF558, KYNU, NNMT, SP110, IFIH1, BMPER, APOL6, FHL1, LAP3, DDX60, TEX9, EIF2S1, NLRC5, PSMA6, USP53,
ZFP28, CA11, SUMO1, FANCI, CBX1, DHX29, BCCIP, HSD17B4, PPAT, IFITM2, TSC22D1, SNAPC1, CXCL3, HERC6, TCP1, ZMYM2, CPSF3, CACYBP, CCT8, SAT1, SUSD2, FKBP14, IL32, CEP55, BRIX1,
GLCE, CP, ZDHHC6, WBP4, SMIM13, HSPA4, MSH6, CWC22, ALDOC, C1R, AKR1B1, SMIM3, TAF1D, RBM39, HLA-C, PGK1, HLA-B, NCK1, PML, TTC1, GJA1, SEMA3A, STK17A, PTGS2, SAMD9L,
PIR, GOLGA4, GINM1, PAIP2, CKAP2, GBP3, PHLDB2, DEK, ZSCAN30, MMD, TNS4, ANKMY2, MLLT3, SMARCA5, DMC1, TRIM14, ORC2, FSTL1, IGFBP1, EHF, GPCPD1, PRIM1, FAM131B, MORC4, PTCD3,
CACNA1G, SYT1, REC8, PTPN2, IL1A, LAMP3, USP44, SLPI, PARP14, TXLNG, FGB, SUPT16H, C5, DNAJB11, CTSS, DDX21, KRT222, AP3B1, ASS1, PLEKHA4, NAMPT, BBIP1, SAMD9, CCNT2, USP3,
GTF2E2, CCDC91, CCDC117, PLK2, HSP90AA1, EIF2AK2, EFEMP1, SHQ1, GMPS, CUL3, BNIP3, FLRT3, CEBPZ, MTA3, ING2, KLF10, PSME1, SLC10A7, CASP8, SLITRK6, MAP3K8, NOL7, SOCS6, C3, UQCRB,
MAP2, B2M, CCAR1, IFITM1, PDE1A, TRIM21, PAPPA, SSB, VEZT, GNL3, INTS6, CWC15, MAP4K3, LTV1, BTG3, IFIT2, CHORDC1, IGFBP3, NEMF, KCTD6, TM4SF20, SAMHD1, ZNF326, PTGR2, ESF1,
SP100, DDX5, ZNF430, DNAJC7, RPAP3, CXCL5, CCDC77, MBD2, ZC3H15, OAS2, FGL1, PRPF38B, CFH, HDAC2, XRCC4, PDLIM5, POLR3G, UBE2L6, SERPINA3, OLR1, ICAM1, DUSP16, TDRD7, DDX1, CIMAP1B,
CTNNAL1, HNRNPD, CXCL2, FGA, FRMD3

Gene list: 500 genes up-regulated by SARS-CoV-2 (0.2 MOI) in human A549 cells from GSE147507
Study: GSE147507
